Organism: Canis lupus familiaris
Source: Gene Ontology annotations
Aspect: biological process
Evidence codes: IBA biological aspect of ancestor; IEA electronic annotation; ISS sequence or structural similarity

Genes annotated directly (1):
- MYOC (myocilin): involved in, ISS; IEA

Genes annotated directly: involved in, IBA; IEA (14):
- FRZB (frizzled related protein)
- FZD1 (frizzled class receptor 1)
- FZD10 (frizzled class receptor 10)
- FZD3 (frizzled class receptor 3)
- FZD4 (frizzled class receptor 4)
- FZD5 (frizzled class receptor 5)
- FZD6 (frizzled class receptor 6)
- FZD7 (frizzled class receptor 7)
- FZD8 (frizzled class receptor 8)
- FZD9 (frizzled class receptor 9)
- SFRP1 (secreted frizzled related protein 1)
- SFRP2 (secreted frizzled related protein 2)
- SFRP4 (secreted frizzled related protein 4)
- SFRP5 (secreted frizzled related protein 5)

Genes annotated directly: involved in, IEA (5):
CCDC88C, DVL2, FZD2, TMEM67, WNT3A

Further genes annotated to more specific terms (4):
RYK, DVL1, PRICKLE1, WNT5A

GO term: non-canonical Wnt signaling pathway
A type of Wnt signaling pathway in which Wnt binding to its receptor on the surface of a target cell results in the by propagation of the molecular signals via effectors other than beta-catenin.
Identifier: GO:0035567
Synonyms: beta-catenin-independent Wnt receptor signaling pathway; non-canonical Wnt receptor signaling pathway; non-canonical Wnt receptor signalling pathway; non-canonical Wnt-activated signaling pathway
Parent terms: is a Wnt signaling pathway
Child terms with annotated genes: Wnt signaling pathway, calcium modulating pathway (2); Wnt signaling pathway, planar cell polarity pathway (5)
